Organism: Homo sapiens
Source: Harmonizome
gene-disease co-occurrence scores from text-mining biomedical abstracts

KRT10, PTGER4, KRT14, PCNA, KRT5, KRT7 (large cell acanthoma)
NHS, PGR, ESR1, TP53 (bartholin's gland neoplasm)
RAET1E, FLT1 (cerebral angioma)
PGR, EGFR, ERBB2 (intracystic papillary adenoma)
APOLD1, SMUG1 (rectum squamous cell carcinoma)
FLNA (pulmonary plasma cell granuloma)
TOP2A, AR, PGR, EGFR, ESR1, ERBB2 (breast adenoid cystic carcinoma)
SFTPC, CLDN4, PIP, PTGER4, WT1 (peritoneal serous papillary adenocarcinoma)
TG (thyroid hurthle cell carcinoma; OMIM mapping confirmed by DO. [LS]. (Human Disease Ontology, DOID_8161))
DCXR, TRIP12, EXT1, MLLT1, DCT, FLNA (chronic inflammation of lacrimal passage)
GLE1 (splenic flexure cancer)
ACP3, KLK3 (prostate transitional cell carcinoma)
GOLPH3, PGRMC1 (chronic sphenoidal sinusitis; A sphenoid sinusitis which lasts for 12 weeks or more. (Human Disease Ontology, DOID_10793))
CORO1A, CORO1B, CORO1C, NT5C, BRWD1, CD4 (coronin-1a deficiency; A severe combined immunodeficiency that is an actin regulator when mutated results in SCID through inhibition of thymic egress of mature thymocytes into peripheral lymphoid organs. (Human Disease Ontology, DOID_0060019))
SRY, TGFB1 (fibrosclerosis of breast)
TP53 (bladder urothelial papillary carcinoma)
CALD1, MYOG, GFAP, SYP, NCAM1 (lung combined type small cell carcinoma; A lung small cell carcinoma that is characterized as a multiphasic lung cancer comprised of a mixture of small cell and non-small cell lung carcinoma cells. (Human Disease Ontology, DOID_5421))
SLC5A7, KRT7, KRT19, MUC5B, APOLD1 (anal canal adenocarcinoma; An anal canal cancer that derives_from epithelial cells of glandular origin. (Human Disease Ontology, DOID_3692))
PGBD1, MPL, PROS1, SERPINC1, POMC (cavernous sinus thrombosis)
EGFR (scrotum squamous cell carcinoma)
CALD1 (mixed endometrial stromal and smooth muscle tumor)
C8G (acute salpingo-oophoritis)
SLC3A2, WAPL (mu chain disease; A heavy chain disease that results from an overproduction of mu antibody (IgM). (Human Disease Ontology, DOID_0060128))
MET (tall cell variant papillary carcinoma)
NHS, PGR, ESR1, TP53 (vulvar glandular tumor)
REN, HBD, HBB, EDNRA, EDN1, KNG1 (malignant secondary hypertension)
PFKM, PFKP, PGK1 (glycogen storage disease vii; OMIM mapping confirmed by DO. [SN]. (Human Disease Ontology, DOID_11721))
GDF15 (pulmonary systemic sclerosis)
CTSA, TNF (acute gonococcal salpingitis)
ANO1 (frontal sinus squamous cell carcinoma)

Collection: DISEASES Text-mining Gene-Disease Association Evidence Scores
